# growth hormone receptor signaling pathway

Organism: Mus musculus
Source: Gene Ontology annotations
Aspect: biological process
Evidence codes: IBA biological aspect of ancestor; IEA electronic annotation; IMP mutant phenotype; ISO sequence orthology; ISS sequence or structural similarity

The series of molecular signals generated as a consequence of growth hormone receptor binding to its physiological ligand.

Genes annotated directly (12):
- Ptk2 (PTK2 protein tyrosine kinase 2): involved in, ISO
- Igf1 (insulin-like growth factor 1): involved in, IEA; ISO
- Rnf7 (ring finger protein 7): acts upstream of or within, ISO
- A1bg (alpha-1-B glycoprotein): acts upstream of or within, IMP PMID:16723264 | involved in, IBA
- Stat3 (signal transducer and activator of transcription 3): involved in, ISO
- Socs2 (suppressor of cytokine signaling 2): acts upstream of or within, ISO | involved in, ISO
- Pik3r1 (phosphoinositide-3-kinase regulatory subunit 1): involved in, IEA; ISO
- Jak2 (Janus kinase 2): acts upstream of or within, ISO | involved in, ISS; IEA; ISO
- Pxn (paxillin): involved in, ISO
- Gh (growth hormone): involved in, IBA
- Cul5 (cullin 5): acts upstream of or within, ISO
- Ghr (growth hormone receptor): involved in, IBA; ISO; IEA

Further genes annotated to more specific terms (6):
Jak1, Jak3, Stat5a, Stat5b, Stat6, Tyk2

Identifier: GO:0060396
Synonyms: growth hormone receptor signalling pathway
Parent terms: is a cell surface receptor protein tyrosine kinase signaling pathway; part of cellular response to growth hormone stimulus
Child terms with annotated genes: growth hormone receptor signaling pathway via JAK-STAT (12)
